MP_INCREASED_IGG2A_LEVEL
Mus musculus, MSigDB 2026.2.Mm, Mammalian Phenotype Ontology

greater than normal immunoglobulin class G2a level

Exact source: MP:0008500

Members (72):
- Tank (TRAF family member-associated Nf-kappa B activator)
- Ptpn22 (protein tyrosine phosphatase, non-receptor type 22 (lymphoid))
- Lax1 (lymphocyte transmembrane adaptor 1)
- Ighg1 (immunoglobulin heavy constant gamma 1 (G1m marker))
- Avpr1a (arginine vasopressin receptor 1A)
- Inpp5d (inositol polyphosphate-5-phosphatase D)
- Rel (Rel proto-oncogene, NFKB subunit)
- Pkn1 (protein kinase N1)
- Flg (filaggrin)
- Map3k8 (mitogen-activated protein kinase kinase kinase 8)
- Cd69 (CD69 antigen)
- Il13 (interleukin 13)
- Gpr15lg (G protein coupled receptor 15 ligand)
- Il17f (interleukin 17F)
- Mbl1 (mannose-binding lectin (protein A) 1)
- Ro60 (Ro60, Y RNA binding protein)
- Cyld (CYLD lysine 63 deubiquitinase)
- Il10 (interleukin 10)
- Il2ra (interleukin 2 receptor, alpha chain)
- Abcb1a (ATP-binding cassette, sub-family B member 1A)
- Il2 (interleukin 2)
- Fyn (Fyn proto-oncogene, Src family tyrosine kinase)
- Hsd17b14 (hydroxysteroid (17-beta) dehydrogenase 14)
- Mavs (mitochondrial antiviral signaling protein)
- Igha (immunoglobulin heavy constant alpha)
- Btla (B and T lymphocyte associated)
- Sh2d1a (SH2 domain containing 1A)
- Il13ra2 (interleukin 13 receptor, alpha 2)
- Ptprc (protein tyrosine phosphatase receptor type C)
- Tnip1 (TNFAIP3 interacting protein 1)
- Lrrc8a (leucine rich repeat containing 8A VRAC subunit A)
- Zc3h12a (zinc finger CCCH type containing 12A)
- Nfatc1 (nuclear factor of activated T cells, cytoplasmic, calcineurin dependent 1)
- Ccr7 (C-C motif chemokine receptor 7)
- Bank1 (B cell scaffold protein with ankyrin repeats 1)
- Ighm (immunoglobulin heavy constant mu)
- Ash1l (ASH1 like histone lysine methyltransferase)
- Jak1 (Janus kinase 1)
- Pstpip2 (proline-serine-threonine phosphatase-interacting protein 2)
- Il6st (interleukin 6 signal transducer)
- Dlk1 (delta like non-canonical Notch ligand 1)
- B3gnt5 (UDP-GlcNAc:betaGal beta-1,3-N-acetylglucosaminyltransferase 5)
- Cd22 (CD22 antigen)
- Cd28 (CD28 antigen)
- Pdcd1lg2 (programmed cell death 1 ligand 2)
- Adgrg3 (adhesion G protein-coupled receptor G3)
- Nipal3 (NIPA-like domain containing 3)
- Il6 (interleukin 6)
- Timd4 (T cell immunoglobulin and mucin domain containing 4)
- Tmem234 (transmembrane protein 234)
- Clec4a2 (C-type lectin domain family 4, member a2)
- Tcirg1 (T cell, immune regulator 1, ATPase, H+ transporting, lysosomal V0 protein A3)
- Unc93b1 (unc-93 homolog B1, TLR signaling regulator)
- Tnfrsf9 (tumor necrosis factor receptor superfamily, member 9)
- Tnfsf10 (tumor necrosis factor (ligand) superfamily, member 10)
- Nos2 (nitric oxide synthase 2, inducible)
- Il4 (interleukin 4)
- Nfkb2 (nuclear factor of kappa light polypeptide gene enhancer in B cells 2, p49/p100)
- Il4ra (interleukin 4 receptor, alpha)
- Ccr1 (C-C motif chemokine receptor 1)
- Fcgr2b (Fc receptor, IgG, low affinity IIb)
- Fas (Fas cell surface death receptor)
- Lck (lck proto-oncogene, Src family tyrosine kinase)
- Efhd2 (EF hand domain containing 2)
- Stat6 (signal transducer and activator of transcription 6)
- Tlr8 (toll-like receptor 8)
- Tyrobp (TYRO protein tyrosine kinase binding protein)
- Hsd17b11 (hydroxysteroid (17-beta) dehydrogenase 11)
- Ch25h (cholesterol 25-hydroxylase)
- Tnfrsf21 (tumor necrosis factor receptor superfamily, member 21)
- Fasl (Fas ligand)
- Ikzf3 (IKAROS family zinc finger 3)
